Moyamoya Disease 2
Homo sapiens, Rat Genome Database disease ontology annotations

Identifier: DOID:9007536
Synonyms: MYMY2; RNF213-related condition
Parent terms: is a Moyamoya disease
Evidence codes: EXP inferred from experiment; IAGP association of genotype and phenotype

Genes annotated directly (2):
- ENG (endoglin): IAGP from ClinVar PMID:25741868
- RNF213 (ring finger protein 213): EXP from CTD; IAGP from ClinVar; IAGP from ClinVar PMID:25278557; 2 more | susceptibility, IAGP from OMIM
